# SP1

Organism: Homo sapiens
Source: miEAA, miRTarBase mature

microRNAs (142):
hsa-miR-6796-3p, hsa-miR-429, hsa-miR-133a-3p, hsa-miR-1-3p, hsa-miR-6859-3p, hsa-miR-3692-3p, hsa-miR-410-3p, hsa-miR-99b-5p, hsa-miR-625-5p, hsa-miR-16-5p, hsa-miR-133b, hsa-miR-186-3p, hsa-miR-4685-3p, hsa-miR-6791-5p, hsa-miR-527, hsa-miR-200b-3p, hsa-miR-4749-3p, hsa-miR-892b, hsa-miR-2110, hsa-miR-8089, hsa-miR-5190, hsa-miR-3184-5p, hsa-miR-4308, hsa-miR-335-5p, hsa-miR-6835-3p,
hsa-miR-5590-5p, hsa-miR-2467-3p, hsa-miR-223-3p, hsa-miR-3941, hsa-miR-6794-5p, hsa-miR-603, hsa-miR-204-5p, hsa-miR-922, hsa-miR-4672, hsa-miR-3127-3p, hsa-miR-605-3p, hsa-miR-612, hsa-miR-6792-3p, hsa-miR-670-3p, hsa-miR-216a-3p, hsa-miR-4287, hsa-miR-296-5p, hsa-miR-6756-3p, hsa-miR-200c-3p, hsa-miR-29b-3p, hsa-miR-190a-3p, hsa-miR-4700-5p, hsa-miR-4530, hsa-let-7a-5p, hsa-miR-24-3p,
hsa-miR-466, hsa-miR-4292, hsa-miR-4725-3p, hsa-miR-330-3p, hsa-miR-5692b, hsa-miR-155-5p, hsa-miR-6747-3p, hsa-miR-5582-5p, hsa-miR-4428, hsa-let-7f-5p, hsa-miR-8485, hsa-miR-5196-5p, hsa-miR-2355-5p, hsa-miR-124-3p, hsa-miR-1277-5p, hsa-miR-202-3p, hsa-miR-6852-5p, hsa-miR-4668-5p, hsa-miR-1200, hsa-miR-149-5p, hsa-miR-6739-5p, hsa-miR-6124, hsa-miR-375-3p, hsa-miR-4716-3p, hsa-miR-6871-5p,
hsa-miR-324-5p, hsa-miR-6734-5p, hsa-miR-186-5p, hsa-miR-4533, hsa-miR-4271, hsa-miR-5194, hsa-miR-6752-3p, hsa-miR-326, hsa-miR-520f-5p, hsa-miR-6738-5p, hsa-miR-7160-3p, hsa-miR-211-5p, hsa-miR-22-3p, hsa-miR-141-5p, hsa-miR-627-3p, hsa-miR-3065-5p, hsa-miR-1248, hsa-miR-27a-3p, hsa-miR-3140-5p, hsa-miR-33a-5p, hsa-miR-374a-5p, hsa-miR-4276, hsa-miR-137-3p, hsa-miR-5006-3p, hsa-miR-6780b-5p,
hsa-miR-216b-3p, hsa-let-7b-5p, hsa-miR-31-5p, hsa-miR-369-3p, hsa-miR-125a-5p, hsa-miR-4691-5p, hsa-miR-374b-5p, hsa-miR-128-3p, hsa-miR-129-5p, hsa-miR-218-5p, hsa-miR-518a-5p, hsa-miR-362-3p, hsa-miR-4493, hsa-miR-21-5p, hsa-miR-1914-3p, hsa-miR-31-3p, hsa-miR-4667-5p, hsa-miR-4747-5p, hsa-miR-3153, hsa-miR-5692c, hsa-miR-711, hsa-miR-145-5p, hsa-miR-29c-3p, hsa-miR-150-5p, hsa-miR-5011-5p,
hsa-miR-423-5p, hsa-miR-6832-3p, hsa-miR-670-5p, hsa-miR-7977, hsa-miR-3681-3p, hsa-miR-6126, hsa-miR-6793-3p, hsa-miR-4257, hsa-miR-6749-3p, hsa-miR-7159-5p, hsa-miR-27b-3p, hsa-miR-6083, hsa-miR-6733-5p, hsa-miR-4755-5p, hsa-miR-378a-5p, hsa-miR-4312, hsa-miR-329-3p
